Organism: Rattus norvegicus
Source: Gene Ontology annotations
Aspect: biological process
Evidence codes: IEA electronic annotation; IMP mutant phenotype; ISO sequence orthology

Genes annotated directly (15):
- App (amyloid beta precursor protein): involved in, IEA; ISO
- Chrna7 (cholinergic receptor nicotinic alpha 7 subunit): involved in, ISO
- Erbb4 (erb-b2 receptor tyrosine kinase 4): involved in, IMP PMID:30206770
- Grik1 (glutamate ionotropic receptor kainate type subunit 1): involved in, IMP PMID:12597860
- Grik2 (glutamate ionotropic receptor kainate type subunit 2): involved in, IMP PMID:12597860
- Grin2a (glutamate ionotropic receptor NMDA type subunit 2A): involved in, IMP PMID:34233182
- Mapk8ip2 (mitogen-activated protein kinase 8 interacting protein 2): involved in, IEA; ISO
- Pclo (piccolo (presynaptic cytomatrix protein)): involved in, IMP PMID:31074746
- Pnoc (prepronociceptin): involved in, IMP PMID:24169802
- Sh3gl1 (SH3 domain containing GRB2 like 1, endophilin A2): involved in, IMP PMID:22750032
- Slc8a2 (solute carrier family 8 member A2): acts upstream of or within, ISO
- Slc8a3 (solute carrier family 8 member A3): acts upstream of or within, ISO
- Stx1a (syntaxin 1A): involved in, IMP (occurs in hippocampal neuron) PMID:18703708
- Tmem108 (transmembrane protein 108): involved in, IEA; ISO
- Zmynd8 (zinc finger, MYND-type containing 8): involved in, IMP PMID:24117785

Further genes annotated to more specific terms (58):
Nlgn2 Cux2 Prkn Dvl1 Nrxn1 Grin2b Sv2c Elovl4 Prkcz Gria1 Ngfr Shank3 Grin1 Dbn1 Rims1 Npy2r Gsk3b Cacnb3 Trpv1 Gria2 Pten Grk2 Nsf Sv2a Rims2
Ssh1 Mtmr2 Cbln1 Lrrk2 Wnt7a Stx1b Baiap2 Dmpk Neto1 Drd4 Plk2 Tbc1d24 Igsf11 Grin2d Prkar1b Grip1 Celf4 Afdn Dlg4 S1pr2 Adrb2 Reln Grm5 Grin2c Ntrk2
Nlgn3 Nlgn1 Syne1 Shank1 Tmem25 Ptk2b Rgs4 Eif4a3

GO term: modulation of excitatory postsynaptic potential
Any process that modulates the frequency, rate or extent of excitatory postsynaptic potential (EPSP). EPSP is a process that leads to a temporary increase in postsynaptic potential due to the flow of positively charged ions into the postsynaptic cell. The flow of ions that causes an EPSP is an excitatory postsynaptic current (EPSC) and makes it easier for the neuron to fire an action potential.
Identifier: GO:0098815
Parent terms: is a regulation of signal transduction; is a regulation of nervous system process; is a regulation of membrane potential; is a modulation of chemical synaptic transmission
Regulates: regulates excitatory postsynaptic potential
Child terms with annotated genes: regulation of excitatory postsynaptic membrane potential involved in skeletal muscle contraction (1); regulation of mini excitatory postsynaptic potential (6); negative regulation of excitatory postsynaptic potential (17); positive regulation of excitatory postsynaptic potential (46)
